Organism: Arabidopsis thaliana
Source: Gene Ontology annotations
Aspect: molecular function
Evidence codes: IBA biological aspect of ancestor

Genes annotated directly (2):
- AT5G40270 (HD domain-containing metal-dependent phosphohydrolase family protein): enables, IBA
- AT5G40290 (HD domain-containing metal-dependent phosphohydrolase family protein): enables, IBA

GO term: dGTPase activity
Catalysis of the reaction: dGTP + H2O = 2'-deoxyguanosine + 2 H+ + triphosphate.
Identifier: GO:0008832
Synonyms: deoxyguanosinetriphosphate triphosphohydrolase activity
Parent terms: is a triphosphoric monoester hydrolase activity
